Set: mir30a
Organism: Homo sapiens
Source: Harmonizome dataset GeneRIF Biological Term Annotations
Set type: biological term
Association: gene-biological term associations from literature-supported statements describing functions of genes
Measurement: association by literature curation

Genes (18):
- MIR210 (microRNA 210)
- DLL4 (delta like canonical Notch ligand 4)
- MIR30C1 (microRNA 30c-1)
- SOX4 (SRY-box transcription factor 4)
- MIR30B (microRNA 30b)
- MIR30A (microRNA 30a)
- VIM (vimentin)
- PIK3CD (phosphatidylinositol-4,5-bisphosphate 3-kinase catalytic subunit delta)
- MIR30E (microRNA 30e)
- RUNX3 (RUNX family transcription factor 3)
- RUNX2 (RUNX family transcription factor 2)
- BECN1 (beclin 1)
- SNAI1 (snail family transcriptional repressor 1)
- LYN (LYN proto-oncogene, Src family tyrosine kinase)
- MIR191 (microRNA 191)
- EYA2 (EYA transcriptional coactivator and phosphatase 2)
- BCR (BCR activator of RhoGEF and GTPase)
- ABL1 (ABL proto-oncogene 1, non-receptor tyrosine kinase)
